Organism: Canis lupus familiaris
Source: Gene Ontology annotations
Aspect: biological process
Evidence codes: IEA electronic annotation

Genes annotated directly (3):
- CNOT1 (CCR4-NOT transcription complex subunit 1): involved in, IEA
- CALR (calreticulin): involved in, IEA
- EZH2 (enhancer of zeste 2 polycomb repressive complex 2 subunit): involved in, IEA

GO term: negative regulation of retinoic acid receptor signaling pathway
Any process that stops, prevents, or reduces the frequency, rate or extent of retinoic acid receptor signaling pathway activity.
Identifier: GO:0048387
Synonyms: down regulation of retinoic acid receptor signaling pathway; down-regulation of retinoic acid receptor signaling pathway; downregulation of retinoic acid receptor signaling pathway; negative regulation of RAR signaling pathway; negative regulation of RAR signalling pathway; negative regulation of retinoic acid receptor signalling pathway
Parent terms: is a regulation of retinoic acid receptor signaling pathway; is a negative regulation of intracellular signal transduction
Regulates: negatively regulates retinoic acid receptor signaling pathway
